# AAG codon-amino acid adaptor activity

Organism: Candida parapsilosis CDC317
Source: Gene Ontology annotations
Aspect: molecular function
Evidence codes: ISM sequence model

A triplet codon-amino acid adaptor activity that recognizes an AAG codon.

Genes annotated directly (3):
- tK(CUU)1: enables, ISM PMID:9023104
- tK(CUU)2: enables, ISM PMID:9023104
- tK(CUU)3: enables, ISM PMID:9023104

Identifier: GO:0033444
Parent terms: is a triplet codon-amino acid adaptor activity
